Gene set: GOBP_DEVELOPMENT_OF_ANIMAL_SECONDARY_FEMALE_SEXUAL_CHARACTERISTICS
Species: Mus musculus
Database: MSigDB 2026.2.Mm, GO biological process
Description: development of animal secondary female sexual characteristics
Exact source: GO:0046543

Members (10):
- Stat5a (signal transducer and activator of transcription 5A)
- Ncoa3 (nuclear receptor coactivator 3)
- Nell2 (NEL-like 2)
- Phb2 (prohibitin 2)
- Tgfb1 (transforming growth factor, beta 1)
- Areg (amphiregulin)
- Irf2bpl (interferon regulatory factor 2 binding protein-like)
- Med1 (mediator complex subunit 1)
- Stat5b (signal transducer and activator of transcription 5B)
- Wnt5a (WNT family member 5A)
